GO term: positive regulation of urine volume
Species: Canis lupus familiaris
Database: Gene Ontology annotations
Description: Any process that increases the amount of urine excreted from the body over a unit of time.
Identifier: GO:0035810
Synonyms: elevation of urinary volume; increase in urine flow
Parent terms: is a regulation of urine volume
Aspect: biological process
Evidence codes: IEA electronic annotation

Genes annotated directly (1):
- INPP5K (inositol polyphosphate-5-phosphatase K): involved in, IEA
